microRNA set: positive regulation of intracellular estrogen receptor signaling pathway (GO:0033148)
Species: Mus musculus
Database: miEAA, GO Annotations indirect mature

microRNAs (8):
mmu-miR-146a-5p mmu-miR-425-5p mmu-miR-503-5p mmu-miR-34b-5p mmu-miR-375-3p mmu-miR-3065-5p mmu-miR-124-3p mmu-miR-7a-5p
